Organism: Homo sapiens
Source: Enrichr library Jensen DISEASES
Set type: genes associated with a disease
Resource: http://diseases.jensenlab.org/

Genes (34):
AIF1, AKT1, ARL2, BBS4, CACNA1F, CALB1, CAPN5, CDHR1, CEP290, CLN3, CNGA3, CNGB3, CNTF, CRX, FGF13, FGF2, GDNF, GNAT2, GUCA1B, GUCY2D, IMPG1, MFRP, NDP, NES, PDE6C,
PITPNC1, PITPNM1, PITPNM2, RCVRN, RD3, RPE65, SAG, STK38L, VSX2

Gene list: Retinal degeneration
